Organism: Homo sapiens
Source: miEAA, NPInter mature

microRNAs (15):
hsa-miR-654-3p, hsa-miR-708-3p, hsa-miR-516a-3p, hsa-miR-135a-3p, hsa-miR-4323, hsa-miR-1253, hsa-miR-1825, hsa-miR-3167, hsa-miR-526b-3p, hsa-miR-96-3p, hsa-miR-28-3p, hsa-miR-103b, hsa-miR-3130-3p, hsa-miR-593-3p, hsa-miR-183-3p

microRNA set: SCPEP1
